Diamond-Blackfan anemia 14 with mandibulofacial dysostosis
Rattus norvegicus, Alliance of Genome Resources disease annotations

A Diamond-Blackfan anemia characterized by Diamond-Blackfan anemia, bilateral microtia, and cleft palate that has material basis in hemizygous mutation in the TSR2 gene on chromosome Xp11.22.

Identifier: DOID:0111897
Synonyms: DBA14; TSR2-RELATED CONDITION
Parent terms: is a X-linked recessive disease; is a Diamond-Blackfan anemia; is a Mandibulofacial Dysostosis
Evidence codes: IEA electronic annotation

Associated genes (1):
- Tsr2 (TSR2, ribosome maturation factor): implicated via orthology, IEA based on TSR2 (Hsa)
